# inositol 1,3,4,5 tetrakisphosphate binding

Organism: Rattus norvegicus
Source: Gene Ontology annotations
Aspect: molecular function
Evidence codes: IDA direct assay; ISO sequence orthology; ISS sequence or structural similarity

Binding to inositol 1,3,4,5 tetrakisphosphate.

Genes annotated directly (5):
- Itpr3 (inositol 1,4,5-trisphosphate receptor, type 3): enables, IDA PMID:8388391
- Astn2 (astrotactin 2): enables, ISO
- Adap1 (ArfGAP with dual PH domains 1): enables, IDA PMID:9748531
- Syt2 (synaptotagmin 2): enables, ISS; ISO
- Adap2 (ArfGAP with dual PH domains 2): enables, ISS; ISO

Identifier: GO:0043533
Synonyms: InsP4 binding; IP4 binding
Parent terms: is a anion binding; is a alcohol binding
